Organism: Homo sapiens
Source: Harmonizome dataset DisGeNET Gene-Disease Associations
Set type: disease
Association: gene-disease associations curated from genetic association studies
Measurement: genetic association by data aggregation from genome-wide association and other genetic association studies

Genes (42):
AKT1, ATRX, BRAF, CD34, CDK15, CDK16, CDKN2A, CDKN2B, CILK1, CXCL8, EGFR, EPHB2, FANCA, GFAP, H3-3A, H3-3B, IDH1, IDH2, KRAS, MAP2K1, MAP2K2, MAP2K7, MAP3K14, MAPK1, MDM2,
MGMT, MOGS, PBK, POLD1, POLE, PRKACG, PVR, QKI, RAF1, SMARCB1, TENM1, TENM3, TERT, TLK1, TP53, TSC1, ZHX2

Set: Pleomorphic Xanthoastrocytoma
Link: https://www.disgenet.org/browser/0/1/0/C0334586
